WWOX (Homo sapiens): relations recorded in MSigDB transcription factor motif sets

WWOX has its expression controlled by PAX2; RFX1; STAT1; TCF3.